Mucolipidosis type III alpha/beta
Homo sapiens, Orphanet rare diseases and associated genes

Mucolipidosis III alpha/beta (MLIII alpha/beta) is a lysosomal disorder characterized by progressive slowing of the growth rate from early childhood, stiffness and pain in joints, gradual coarsening of facial features, moderate developmental delay and mild intellectual disability in most patients.

Identifier: ORPHA:423461
Parent terms: is a Mucolipidosis type III

Associated genes (1):
- GNPTAB (N-acetylglucosamine-1-phosphate transferase subunits alpha and beta): disease-causing germline mutation(s) (loss of function), PMID:18425436
